Organism: Homo sapiens
Source: SMPDB, Enrichment Map gene sets

Genes (8):
- PRKCB (protein kinase C beta)
- NFKB1 (nuclear factor kappa B subunit 1)
- GNB1 (G protein subunit beta 1)
- PLCB1 (phospholipase C beta 1)
- GNG2 (G protein subunit gamma 2)
- ITPR1 (inositol 1,4,5-trisphosphate receptor type 1)
- GNAQ (G protein subunit alpha q)
- HRH1 (histamine receptor H1)

Pathway: Carbinoxamine H1-Antihistamine Action
Identifier: SMP0058797
